PMC9528698-NIHMS1835045-supplement-Supp Table 35 6.Xlsx-Control TTN-Gene TTN
Homo sapiens, Enrichr library Rummagene kinases

Study: PMC9528698
Set type: gene sets mined from supplementary tables of open-access papers
Resource: https://rummagene.com/

Genes (16):
- ADAMTS4 (ADAM metallopeptidase with thrombospondin type 1 motif 4)
- ADAMTS9 (ADAM metallopeptidase with thrombospondin type 1 motif 9)
- ADGRG3 (adhesion G protein-coupled receptor G3)
- AKAP12 (A-kinase anchoring protein 12)
- APOD (apolipoprotein D)
- CCL21 (C-C motif chemokine ligand 21)
- CD63 (CD63 molecule)
- CRISPLD2 (cysteine rich secretory protein LCCL domain containing 2)
- GAS7 (growth arrest specific 7)
- GFPT2 (glutamine--fructose-6-phosphate transaminase 2)
- RGS16 (regulator of G protein signaling 16)
- SEMA3A (semaphorin 3A)
- SPSB1 (splA/ryanodine receptor domain and SOCS box containing 1)
- TGM2 (transglutaminase 2)
- TM4SF1 (transmembrane 4 L six family member 1)
- TPPP3 (tubulin polymerization promoting protein family member 3)
